Organism: Homo sapiens
Source: Gene Ontology annotations
Aspect: biological process
Evidence codes: IEA electronic annotation

Genes annotated directly: involved in, IEA (5):
GRIA1, EHMT1, KDM5B, SRD5A1, KDM6B

GO term: response to fungicide
Any process that results in a change in state or activity of a cell or an organism (in terms of movement, secretion, enzyme production, gene expression, etc.) as a result of a fungicide stimulus. Fungicides are chemicals used to kill fungi.
Identifier: GO:0060992
Parent terms: is a response to toxic substance; is a response to antibiotic
